Organism: Homo sapiens
Source: Enrichr library GlyGen Glycosylated Proteins 2022
Set type: proteins carrying a glycan
Resource: https://www.glygen.org/

Genes (21):
CLU, AZGP1, ASAH1, PAEP, ANPEP, QSOX1, COL6A2, ITGA2, SEMG2, LAMP1, ALCAM, FN1, SERPINA5, SPARC, FCGBP, RNASET2, COL12A1, BGN, APC, LAMP2, TIMP1

Gene list: G60923RB
